EIF1 (Homo sapiens): relations recorded in MSigDB transcription factor motif sets

EIF1 has its expression controlled by ATF3; CREB1; E4F1; GCM1; GTF3A; HIF1A; HMGA1; MAZ; NRF1; PAX4; SP1; SP3; STAT4; STAT6; TFCP2.